Organism: Homo sapiens
Source: Human Phenotype Ontology gene annotations

Genes with this phenotype in their diseases (3):
- COL1A1 (collagen type I alpha 1 chain): osteogenesis imperfecta type 4 (OMIM:166220, 2/20); osteogenesis imperfecta type 3 (OMIM:259420, 13/25)
- COL1A2 (collagen type I alpha 2 chain): osteogenesis imperfecta type 4 (OMIM:166220, 2/20); osteogenesis imperfecta type 3 (OMIM:259420, 13/25)
- P4HB (prolyl 4-hydroxylase subunit beta): Cole-Carpenter syndrome 1 (OMIM:112240, 2/2)

Phenotype: Popcorn calcification
Popcorn calcifications are areas of amorphous calcifications often with rings and arcs that resemble popped corn kernels in the metaphysis and epiphysis around the growth plate.
Identifier: HP:6000871
Parent terms: is a Epiphyseal stippling
